GO term: photoreceptor cell development
Species: Drosophila melanogaster
Database: Gene Ontology annotations
Description: Development of a photoreceptor, a cell that responds to incident electromagnetic radiation, particularly visible light.
Identifier: GO:0042461
Synonyms: photoreceptor morphogenesis
Parent terms: is a neuron development; part of photoreceptor cell differentiation
Child terms with annotated genes: photoreceptor cell morphogenesis (17); eye photoreceptor cell development (87); ocellus photoreceptor cell development (2)
Aspect: biological process
Evidence codes: IGI genetic interaction; IMP mutant phenotype; NAS non-traceable author statement

Genes annotated directly (17):
- CSN8 (COP9 signalosome subunit 8): involved in, IMP PMID:18298797
- csw (corkscrew): involved in, IMP PMID:8620840
- dos (daughter of sevenless): involved in, IMP PMID:8681384
- Dsor1 (Downstream of raf1): involved in, IGI with pnt PMID:8033205
- ebi (ebi): involved in, IMP PMID:12230979; IMP PMID:16763555
- edl (ETS-domain lacking): involved in, IMP PMID:12874129
- pnt (pointed): involved in, IGI with Ras85D PMID:8033205; IGI with Raf PMID:8033205; IGI with Dsor1 PMID:8033205; IMP PMID:8033205
- pnut (peanut): involved in, NAS PMID:8181057
- Pph13 (PvuII-PstI homology 13): involved in, IMP PMID:27723419
- Raf (Raf oncogene): involved in, IGI with pnt PMID:8033205
- Ras85D (Ras oncogene at 85D): involved in, IGI with pnt PMID:8033205
- sdt (stardust): involved in, IMP PMID:18495840
- Septin1 (Septin 1): involved in, NAS PMID:8181057
- Septin2 (Septin 2): involved in, NAS PMID:8181057
- Septin4 (Septin 4): involved in, NAS PMID:8181057
- Septin5 (Septin 5): involved in, NAS PMID:8181057
- sno (strawberry notch): involved in, IMP PMID:12230979

Complexes and other annotated entities (2):
- Septin1-Septin2-pnut complex: involved in, NAS PMID:8181057
- Septin4-Septin5-pnut complex: involved in, NAS PMID:8181057

Further genes annotated to more specific terms (92):
- Alk (Anaplastic lymphoma kinase)
- Amph (Amphiphysin)
- Atx2 (Ataxin-2)
- baz (bazooka)
- bdl (borderless)
- ben (bendless)
- boss (bride of sevenless)
- Bsg (Basigin)
- CadN (Cadherin-N)
- CadN2 (Cadherin-N2)
- Cam (Calmodulin)
- capt (capulet)
- chp (chaoptin)
- cnn (centrosomin)
- crb (crumbs)
- Dab (Disabled)
- dac (dachshund)
- DCTN1-p150 (Dynactin 1, p150 subunit)
- Delta (delta)
- didum (dilute class unconventional myosin)
- Doa (Darkener of apricot)
- dysc (dyschronic)
- EMC3 (ER membrane protein complex subunit 3)
- eya (eyes absent)
- eys (eyes shut)
- fry (furry)
- GAA1 (Glycosylphosphatidylinositol anchor attachment 1)
- grh (grainy head)
- Ire1 (Inositol-requiring enzyme-1)
- jeb (jelly belly)
- kibra (kibra)
- klar (klarsicht)
- Lar (Leukocyte-antigen-related-like)
- Liprin-alpha (Liprin-alpha)
- Lis-1 (Lissencephaly-1)
- lola (longitudinals lacking)
- lz (lozenge)
- mbl (muscleblind)
- Mer (Merlin)
- Mob2 (Mob2)
- Moe (Moesin)
- msk (moleskin)
- msn (misshapen)
- ninaE (neither inactivation nor afterpotential E)
- ninaG (ninaG)
- Nrk (Neurospecific receptor kinase)
- oc (ocelliless)
- p47 (p47)
- Patj (patj)
- peb (pebbled)
- Pez (Pez)
- PIG-C (Phosphatidylinositol glycan anchor biosynthesis class C)
- PIG-S (Phosphatidylinositol glycan anchor biosynthesis class S)
- PIG-V (Phosphatidylinositol glycan anchor biosynthesis class V)
- PQBP1 (Poly-glutamine tract binding protein 1)
- prom (prominin)
- Pten (Phosphatase and tensin homolog)
- pyd (polychaetoid)
- Rab11 (Rab11)
- Rab6 (Rab6)
- Rac1 (Rac1)
- rau (rau)
- rg (rugose)
- RhoGAP100F (Rho GTPase activating protein at 100F)
- Rich (RIC1 homolog)
- Rip11 (Rab11 interacting protein)
- rno (rhinoceros)
- rumi (rumi)
- sav (salvador)
- Sec6 (Secretory 6)
- sens (senseless)
- seq (sequoia)
- Slik (Sterile20-like kinase)
- Smyd4-1 (SET and MYND domain containing, class 4, member 1)
- Smyd4-2 (SET and MYND domain containing, class 4, member 2)
- Smyd4-3 (SET and MYND domain containing, class 4, member 3)
- Smyd4-4 (SET and MYND domain containing, class 4, member 4)
- SP2353 (SP2353)
- stan (starry night)
- Su(dx) (Suppressor of deltex)
- Syn2 (Syntrophin-like 2)
- Synd (Syndapin)
- tau (tau)
- Ten-m (Tenascin major)
- tsr (twinstar)
- ttk (tramtrack)
- tutl (turtle)
- vimar (visceral mesodermal armadillo-repeats)
- Vps4 (Vacuolar protein sorting 4)
- wts (warts)
- yki (yorkie)
- yrt (yurt)
